Organism: Homo sapiens
Source: miEAA, GO Annotations mature

microRNAs (2):
- hsa-miR-15b-5p
- hsa-miR-195-5p

microRNA set: cardiac muscle hypertrophy (GO:0003300)
